Set: cfl2
Organism: Homo sapiens
Source: Harmonizome dataset GeneRIF Biological Term Annotations
Set type: biological term
Association: gene-biological term associations from literature-supported statements describing functions of genes
Measurement: association by literature curation
cofilin 2 (muscle). This gene encodes an intracellular protein that is involved in the regulation of actin-filament dynamics. This protein is a major component of intranuclear and cytoplasmic actin rods. It can bind G- and F-actin in a 1:1 ratio of cofilin to actin, and it reversibly controls actin polymerization and depolymerization in a pH-dependent manner. Mutations in this gene cause nemaline myopathy type 7, a form of congenital myopathy. Alternative splicing results in multiple transcript variants. [provided by RefSeq, Jul 2009] (NCBI Entrez Gene Database, 1073)

Genes (2):
- CFL2 (cofilin 2)
- CSRP3 (cysteine and glycine rich protein 3)
